maintenance of DNA repeat elements
Candida parapsilosis CDC317, Gene Ontology annotations

Any process involved in sustaining the fidelity and copy number of DNA repeat elements.

Identifier: GO:0043570
Parent terms: is a DNA metabolic process; is a chromosome organization
Child terms with annotated genes: maintenance of rDNA (1)
Aspect: biological process
Evidence codes: IEA electronic annotation

Genes annotated directly: acts upstream of or within, IEA (4):
- MSH2 (mismatch repair ATPase)
- MSH3 (mismatch repair protein)
- MSH6 (mismatch repair ATPase)
- PMS1 (ATP-binding mismatch repair protein)

Further genes annotated to more specific terms (1):
- CPAR2_807480 (DNA topoisomerase 3)
